# ZFY (zinc finger protein Y-linked)

Organism: Homo sapiens
Source: ChEA3 tissue library, upper GI
Content: genes co-expressed with the factor in samples of this tissue

Co-expressed genes (300):
GTF2IP14, USP9Y, MAFA, RP11-468E2.1, KCNJ4, KRT3, CTC-471F3.5, MAZ, ZNF410, PHB1P9, RP11-83J16.3, E2F4, DDX3Y, HCG4P7, ACTG1P3, RP11-435F17.3, GLS, TUBA1C, MTHFD1P1, AL589743.1, GLUD1, PRDX1P1, ANKRD18EP, ACTG1P1, MYLK2,
FBXL19, HNRNPA1P35, HCAR3, LY6K, ZBTB45P2, GALNT2, SLCO4A1, HNRNPU, RHOBTB2, SH3BP1, ANXA8, MAPKBP1, RP4-669L17.8, COCH, ARK2N, ULBP2, KDM5D, FKBP4, RBAK-RBAKDN, RP11-496I2.5, GJB5, API5, CSAG3, RP11-488L18.4, BDKRB2,
YAP1, RP11-27I1.4, OS9, ACTG1P10, FAM91A1, ANXA8L1, KRT8P46, NDUFV2P1, UGT1A6, ITGA6, RIOX1, ST13P4, ALG1L9P, BAHD1, TBC1D3B, ASS1P1, BMS1, LA16C-60H5.7, ARHGEF25, RP11-79P5.3, CYP19A1, GPR50, NME1-NME2, AC093616.4, BCR,
CYP27B1, GAPDHS, SPTLC1, TUBB8B, AC093724.2, AC068279.3, ST13P3, IFNWP19, POLDIP2, PCBP2, KRT18P7, CTB-75G16.1, OPLAH, RP11-274B21.2, NT5C1B, NBEAP3, RAB1B, DHCR24, ISY1-RAB43, C1QTNF3-AMACR, CSAG1, KIAA0040, HCAR2, BP-21264C1.1, SUV39H1,
CEL, RCC2, RPL23AP42, LRRC37A6P, PDPK2P, CSNK1A1, CICP16, SKOR1, CPSF1P1, CKS1BP3, ZNF839P1, ADORA1, FAM91A3P, ANKRD18B, RP11-752G15.4, NUTM2B, RP11-730G20.2, CD101, BEND3P3, NUTM2A, HNRNPA1P7, RP11-522B15.6, ASS1P10, PDXDC1, SPDYE2B,
SELENON, GTF2I, CASP1P2, RP11-211N8.3, ZBTB45P1, SPDYE2, MT1X, CARD11, HNRNPUP1, EIF4BP2, DUXAP9, OAS1, IRF6, GOLM2, DUXAP8, NLRP3P1, STEAP3, LRRC37A15P, OR2C3, KRT8P47, CCDC150P1, TAOK1, RP11-611O2.3, IGHE, BMS1P3,
ZBTB32, ULK4P2, KCTD11, CDRT15P1, AHCY, SYT14P1, RSU1P3, TUBA3D, LMO7, TP53TG3D, PCED1B, FCGR2B, CYP4F23P, TRIM17, GPR78, FAM25G, CTC-250P20.2, RNASE7, MUC22, GS1-114I9.3, MAL2, RCC1, JAG1, RP11-618P13.1, YWHAZ,
ADH1A, AC012501.3, RPL13P, FURIN, FAM25A, RP11-723O4.3, KRT8P48, REP15, RP11-10K17.3, RP11-346M5.1, ZFP41, RP11-50E11.2, ALG1L2, LDHAL6B, FGL1, RP11-755J8.1, KRT18P60, ZNF705EP, AC027682.1, RPTOR, HIF1A, FDPSP7, HPD, FADD, YTHDF3,
RNF2P1, RP11-64D22.5, SIGLEC6, MYH7, SYNM, AC243587.1, HMGN2P5, ENPP7P4, SPTLC1P1, UHRF2P1, RP11-262H14.11, CDK3, RP11-495P10.10, FMO2, PAX9, CDRT15, AC010547.9, RP11-475I24.9, NPM1P29, UTP4, RP11-104G3.2, PRR13P1, ORM1, CTD-2331H12.5, GCSHP3,
RP11-274B21.13, TTN, RAET1G, VWFP1, C8B, RP11-73B2.6, TUBA4A, ANOS2P, RP11-73M18.2, HNRNPCP7, IL9RP3, FAM25C, RP5-1065J22.4, MYADML2, TUBBP5, RP11-146B14.1, ZNF729, LBP, PPP1R9B, RP11-23J9.7, SCD, RBBP4P2, RP11-343C2.9, DDX5, CD44,
HNRNPA1P45, GAPDHP61, EIF2S3, TOMM40, SAA1, BCAR3, RPS4Y1, RPL23AP1, PRPS1P2, RP11-55J15.2, TPRG1, USP10, LBX2, LMOD1, SLC7A5, CCNQ, WARS1, CACNA1S, PCBP2P1, FDPS, AC092573.2, CPO, RP3-468K18.6, GS1-21A4.2, RP11-275F13.3,
NBPF7P, RP11-343C2.7, RP11-740N7.4, MYBPC1, XXBAC-BPG181B23.6, AC092835.2, IGHGP, FTH1P16, HMGN4, KLRC4-KLRK1, HCG22, RPL23AP81, TSSK1B, FAM25BP, ADAM21, ANKRD20A17P, CSPG4P11, C3orf80, OR5BK1P, SPDYE18, SPINK7, RP11-100G15.12, BMS1P7, SLX1B, RP5-1173I20.1
